Organism: Homo sapiens
Source: Enrichr library Reactome 2022
Set type: genes taking part in a curated pathway
Resource: https://reactome.org/download-data

Genes (77):
AQR CCNH CDK7 COPS2 COPS3 COPS4 COPS5 COPS6 COPS7A COPS8 CUL4A CUL4B DDB1 ELL EP300 ERCC1 ERCC2 ERCC3 ERCC4 ERCC5 ERCC6 ERCC8 GPS1 GTF2H1 GTF2H2
GTF2H3 GTF2H4 GTF2H5 HMGN1 ISY1-RAB43 LRIG1 LRIG3 MNAT1 PCNA POLD1 POLD2 POLD3 POLD4 POLE POLE2 POLE3 POLE4 POLK POLR1A POLR1B POLR2A POLR2B POLR2C POLR2D POLR2E
POLR2F POLR2G POLR2H POLR2I POLR2J POLR2K POLR2L PPIE PRPF19 RBX1 RFC2 RFC3 RFC4 RFC5 RPA3 RPS27A SLC19A1 TCEA1 UBA52 UBB UBC USP7 UVSSA XAB2 XPA
XRCC1 ZNF830

Gene set: Transcription-Coupled Nucleotide Excision Repair (TC-NER) R-HSA-6781827
